# regulation of inhibitory synapse assembly

Organism: Macaca mulatta
Source: Gene Ontology annotations
Aspect: biological process
Evidence codes: IEA electronic annotation

Any process that modulates the frequency, rate or extent of inhibitory synapse assembly.

Genes annotated directly (1):
- LHFPL4 (LHFPL tetraspan subfamily member 4): involved in, IEA

Further genes annotated to more specific terms (3):
- CBLN1 (cerebellin 1 precursor)
- SEMA4D (semaphorin 4D)
- SEMA4A (semaphorin 4A)

Identifier: GO:1905702
Synonyms: regulation of inhibitory synapse formation
Parent terms: is a regulation of synapse assembly
Regulates: regulates inhibitory synapse assembly
Child terms with annotated genes: negative regulation of inhibitory synapse assembly (1); positive regulation of inhibitory synapse assembly (2)
